Organism: Macaca mulatta
Source: Gene Ontology annotations
Aspect: biological process
Evidence codes: IEA electronic annotation

Genes annotated directly (1):
- UGT1A1 (UDP glucuronosyltransferase 1 family, polypeptide A1): involved in, IEA

Further genes annotated to more specific terms (1):
- LCT (lactase)

GO term: flavone metabolic process
The chemical reactions and pathways involving flavones, a class of pigmented plant compounds based on 2-phenyl-4H-1-benzopyran-4-one (2-phenylchromone).
Identifier: GO:0051552
Synonyms: flavone metabolism
Parent terms: is a flavonoid metabolic process; is a pigment metabolic process
Child terms with annotated genes: quercetin catabolic process (1)
